# ZIC2 (Zic family zinc finger 2)

Organism: Homo sapiens
Source: DoRothEA, low-confidence levels D and E
Confidence scale: A (highest, curated) to E (lowest, predicted from motifs or co-expression)

Confidence E, negative mode of regulation (1):
- TCF4 (transcription factor 4)

Confidence E, positive mode of regulation (123):
- GRIA2 (glutamate ionotropic receptor AMPA type subunit 2)
- SEPTIN3 (septin 3)
- KIF1A (kinesin family member 1A)
- PMP2 (peripheral myelin protein 2)
- SYT1 (synaptotagmin 1)
- GAD2 (glutamate decarboxylase 2)
- GPM6A (glycoprotein M6A)
- GABBR2 (gamma-aminobutyric acid type B receptor subunit 2)
- CPNE6 (copine 6)
- CRHR1 (corticotropin releasing hormone receptor 1)
- CNTN2 (contactin 2)
- SCRT1 (scratch family transcriptional repressor 1)
- CPLX2 (complexin 2)
- CHGB (chromogranin B)
- MYL2 (myosin light chain 2)
- NPTX1 (neuronal pentraxin 1)
- STXBP5L (syntaxin binding protein 5L)
- BCAN (brevican)
- SNCB (synuclein beta)
- ZIC1 (Zic family zinc finger 1)
- CKMT1B (creatine kinase, mitochondrial 1B)
- ATP2B2 (ATPase plasma membrane Ca2+ transporting 2)
- SLC24A2 (solute carrier family 24 member 2)
- INSM1 (INSM transcriptional repressor 1)
- APOE (apolipoprotein E)
- HTR5A (5-hydroxytryptamine receptor 5A)
- ACTL6B (actin like 6B)
- ZIC4 (Zic family zinc finger 4)
- RELN (reelin)
- SHISA8 (shisa family member 8)
- HPCA (hippocalcin)
- CDK5R2 (cyclin dependent kinase 5 regulatory subunit 2)
- SLC8A2 (solute carrier family 8 member A2)
- TNR (tenascin R)
- GABRG2 (gamma-aminobutyric acid type A receptor subunit gamma2)
- GABRA6 (gamma-aminobutyric acid type A receptor subunit alpha6)
- VSTM2A (V-set and transmembrane domain containing 2A)
- ARPP21 (cAMP regulated phosphoprotein 21)
- SLC32A1 (solute carrier family 32 member 1)
- GRID2 (glutamate ionotropic receptor delta type subunit 2)
- CA10 (carbonic anhydrase 10 (inactive))
- NTSR2 (neurotensin receptor 2)
- CAMKV (CaM kinase like vesicle associated)
- SPOCK3 (SPARC (osteonectin), cwcv and kazal like domains proteoglycan 3)
- NEUROD2 (neuronal differentiation 2)
- CACNG3 (calcium voltage-gated channel auxiliary subunit gamma 3)
- KCNQ2 (potassium voltage-gated channel subfamily Q member 2)
- DDN (dendrin)
- OLIG1 (oligodendrocyte transcription factor 1)
- CDKN2A (cyclin dependent kinase inhibitor 2A)
- MYH7 (myosin heavy chain 7)
- TMEM151B (transmembrane protein 151B)
- GABRB2 (gamma-aminobutyric acid type A receptor subunit beta2)
- RGS8 (regulator of G protein signaling 8)
- CTNNA2 (catenin alpha 2)
- ATP1A3 (ATPase Na+/K+ transporting subunit alpha 3)
- AMER2 (APC membrane recruitment protein 2)
- PPP2R2C (protein phosphatase 2 regulatory subunit Bgamma)
- LHX1 (LIM homeobox 1)
- ADGRA1 (adhesion G protein-coupled receptor A1)
- SLC1A2 (solute carrier family 1 member 2)
- STMN4 (stathmin 4)
- ZIC5 (Zic family zinc finger 5)
- CALN1 (calneuron 1)
- DPYSL5 (dihydropyrimidinase like 5)
- INA (internexin neuronal intermediate filament protein alpha)
- OPALIN (oligodendrocytic myelin paranodal and inner loop protein)
- RPH3A (rabphilin 3A)
- MOG (myelin oligodendrocyte glycoprotein)
- STMN2 (stathmin 2)
- ELAVL3 (ELAV like RNA binding protein 3)
- DIRAS2 (DIRAS family GTPase 2)
- PLP1 (proteolipid protein 1)
- GABRD (gamma-aminobutyric acid type A receptor subunit delta)
- GABRA1 (gamma-aminobutyric acid type A receptor subunit alpha1)
- SOWAHA (sosondowah ankyrin repeat domain family member A)
- PROX1 (prospero homeobox 1)
- SH3GL2 (SH3 domain containing GRB2 like 2, endophilin A1)
- SNAP25 (synaptosome associated protein 25)
- VSTM2B (V-set and transmembrane domain containing 2B)
- MT3 (metallothionein 3)
- SCN2A (sodium voltage-gated channel alpha subunit 2)
- TAGLN3 (transgelin 3)
- MOBP (myelin associated oligodendrocyte basic protein)
- SULT4A1 (sulfotransferase family 4A member 1)
- SLC4A10 (solute carrier family 4 member 10)
- ATP2B3 (ATPase plasma membrane Ca2+ transporting 3)
- GRIN2B (glutamate ionotropic receptor NMDA type subunit 2B)
- PRR35 (proline rich 35)
- DRD1 (dopamine receptor D1)
- FAM131C (family with sequence similarity 131 member C)
- FOXG1 (forkhead box G1)
- SRRM4 (serine/arginine repetitive matrix 4)
- NCAN (neurocan)
- RALYL (RALY RNA binding protein like)
- FSTL5 (follistatin like 5)
- NKAIN1 (sodium/potassium transporting ATPase interacting 1)
- SYT4 (synaptotagmin 4)
- NEUROD1 (neuronal differentiation 1)
- SNAP91 (synaptosome associated protein 91)
- HRH3 (histamine receptor H3)
- GABRG1 (gamma-aminobutyric acid type A receptor subunit gamma1)
- GRM4 (glutamate metabotropic receptor 4)
- APLP1 (amyloid beta precursor like protein 1)
- GFAP (glial fibrillary acidic protein)
- GAP43 (growth associated protein 43)
- BARHL2 (BarH like homeobox 2)
- PRKCG (protein kinase C gamma)
- SLC13A4 (solute carrier family 13 member 4)
- KIF5A (kinesin family member 5A)
- NEFL (neurofilament light chain)
- KCNJ9 (potassium inwardly rectifying channel subfamily J member 9)
- GRIN1 (glutamate ionotropic receptor NMDA type subunit 1)
- TMEM130 (transmembrane protein 130)
- ST8SIA3 (ST8 alpha-N-acetyl-neuraminide alpha-2,8-sialyltransferase 3)
- SCG3 (secretogranin III)
- CNTNAP4 (contactin associated protein family member 4)
- FUT9 (fucosyltransferase 9)
- SLC12A5 (solute carrier family 12 member 5)
- JPH3 (junctophilin 3)
- KCNA1 (potassium voltage-gated channel subfamily A member 1)
- SYNPR (synaptoporin)
- NRSN1 (neurensin 1)
